biotinidase activity
Canis lupus familiaris, Gene Ontology annotations

Catalysis of the reaction: biotin amide + H2O = biotin + NH3.

Identifier: GO:0047708
Parent terms: is a hydrolase activity, acting on carbon-nitrogen (but not peptide) bonds, in linear amides
Aspect: molecular function
Evidence codes: IEA electronic annotation

Genes annotated directly (1):
- BTD (biotinidase): enables, IEA
